Organism: Homo sapiens
Source: Harmonizome dataset HMDB Metabolites of Enzymes
Set type: metabolite
Association: protein-metabolite associations by manual literature curation
Measurement: association by literature curation

Genes (34):
MGLL APOA1 CPT1A DGAT1 PNPLA3 LPL MTTP P4HB PNPLA4 MOGAT3 CEL PNLIP APOB LIPC CPT2 CES1 PNLIPRP2 MOGAT2 LIPG CD36 DGAT2 CPT1B APOC3 MOGAT1 APOA4
CETP APOE LIPA SLC27A1 LIPE LIPF APOA5 PLB1 PNLIPRP1

Gene set: TG(22:4(7Z,10Z,13Z,16Z)/22:6(4Z,7Z,10Z,13Z,16Z,19Z)/22:5(4Z,7Z,10Z,13Z,16Z))
Link: http://www.hmdb.ca/metabolites/HMDB54893
